# polyadenylation-dependent ncRNA catabolic process

Organism: Canis lupus familiaris
Source: Gene Ontology annotations
Aspect: biological process
Evidence codes: IBA biological aspect of ancestor; IEA electronic annotation

The chemical reactions and pathways resulting in the breakdown of a noncoding RNA (ncRNA) molecule, initiated by the enzymatic addition of a sequence of adenylyl residues (polyadenylation) at the 3' end the target ncRNA.

Genes annotated directly (2):
- TENT4A (terminal nucleotidyltransferase 4A): involved in, IBA; IEA
- TENT4B (terminal nucleotidyltransferase 4B): involved in, IEA

Identifier: GO:0043634
Parent terms: is a polyadenylation-dependent RNA catabolic process
